Organism: Caenorhabditis elegans
Source: WormBase development annotations

Genes expressed at this stage (3):
- egl-27 (Egg-laying defective protein 27;GATA-type domain-containing protein): WBPaper00040986
- end-3 (GATA-type domain-containing protein): WBPaper00040986
- ref-1 (Regulator of fusion ref-1): WBPaper00040986

Life stage: 97 min post first-cleavage Ce
The time period encompassing the 97th minute post first cleavage at 20 Centigrade with respect to Sulston's lineage tree.
Identifier: WBls:0000208
Parent terms: is a occurrent; is a C. elegans life stage occurring during blastula embryo; part of blastula embryo Ce
